Cell type: Lymphatic endothelial cell, Bladder, Bladder cancer
Species: Homo sapiens
Database: CellMarker 2.0
Cell Ontology: CL:0002138
Papers: Identification and validation of poor prognosis immunoevasive subtype of muscle-invasive bladder cancer with tumor-infiltrating podoplanin + cell abundance. Oncoimmunology 2021 (PMID 33457092)
Tissue: Bladder
Condition: Bladder cancer

Marker genes (1):
- PDPN (podoplanin): experiment (PMID 33457092)
